Transcription factor: Ppard (peroxisome proliferator activator receptor delta)
Species: Mus musculus
Database: TFLink, small- and large-scale evidence

Targets (424):
1700102P08Rik, A1cf, A630076J17Rik, Abca6, Abcb4, Abcc2, Abcg5, Abcg8, Abhd15, Abi1, Ablim1, Abtb2, Acaa1a, Acaa2, Acacb, Acadm, Acads, Acbd4, Acot12, Acot2, Acox1, Acox2, Acsf2, Acsl1, Acsl3,
Acsm1, Acsm5, Acvr1, Adck2, Adcy10, Adgrv1, Adtrp, Agt, Akap1, Akt2, Aldh9a1, Alg9, Alpl, Amacr, Amfr, Amotl2, Angptl3, Angptl4, Ankrd13a, Anks1, Apobr, Apoc2, Apoc3, Apoc4, Apon,
Arhgap23, Arl6ip1, Arpin, Arrdc2, Arsg, Asf1b, Asgr1, Aspa, Atg7, Atosa, Atp6v1a, Atxn2, Babam1, Bach2, Batf2, Bco2, Bhmt, Bmal2, Bri3, Bub1b, C3, Ca5a, Ca8, Cacul1, Calcoco1,
Casp8, Casz1, Cbs, Ccdc18, Ccdc191, Ccl1, Cd36, Cep120, Cep85, Cept1, Ces1d, Ces1e, Cfb, Chchd10, Chd1l, Chd3, Chic2, Chp1, Chrna2, Cinp, Cish, Cmbl, Cnn3, Col18a1, Coq8a,
Crat, Creb3l3, Crip2, Crp, Crtc2, Csad, Csnk1g2, Cuedc1, Cycs, Cyp27a1, Cyp2a12, Cyp2a22, Cyp2j5, Cyp3a13, Cyp3a25, Cyp4f15, Cyp7a1, D630039A03Rik, Dand5, Dbi, Ddah1, Ddc, Decr1, Depp1, Dmgdh,
Dna2, Dnajc19, Dram2, Dsc2, Dynlrb1, Ech1, Echs1, Eci2, Eepd1, Ehmt1, Eif4g3, Elmod3, Emc10, Emc9, Eno1, Epb41l4b, Epor, Ergic1, Errfi1, Etfa, Etfb, Etnppl, Exd1, Fabp1, Fam107b,
Fam50b, Fbp1, Fbp2, Fermt2, Fetub, Fgb, Fgf1, Fitm2, Fkbp14, Fkbp3, Fkbp5, Foxo1, Fpgs, Frmd4b, Frmd6, Ftl1, Furin, Fxyd1, Gatd1, Gbp10, Gbp6, Gck, Ggnbp2, Gm16253, Gm20661,
Gm43302, Gm826, Gmeb1, Got1, Gpt, Grb7, Grn, Gsk3a, Gstt2, Gys2, Haao, Hacl1, Hacl2, Hbs1l, Hectd2, Hic2, Hmgcs2, Hsd17b2, Hspd1, Hspe1, Htra3, Hyal2, Iba57, Igf2, Igfbp4,
Il1rn, Ilrun, Immt, Insig1, Ip6k2, Itgb3bp, Itih2, Itih3, Itm2b, Jdp2, Kat14, Kcnmb3, Klf11, Kmo, Kng2, Large2, Lbp, Leap2, Lgals3bp, Lipc, Lpcat3, Lpl, Lzts2, Madd, Mafg,
Map7d1, Mapk14, Mars1, Mcm10, Me1, Meig1, Mgst1, Mical2, Mideas, Mknk2, Mlst8, Mlycd, Mogat1, Mrap, Mrpl14, Mtarc1, Mtor, Mttp, Naa50, Naa80, Nadk, Nadk2, Ncor2, Ndufa7, Ninj1,
Nipsnap1, Nnmt, Npas2, Nr1i3, Nr2c1, Nr2c2, Oacyl, Or9m1b, Otud7b, Otulin, Oxsr1, Pafah2, Pard3, Pbld1, Pbld2, Pck1, Pcsk4, Pcx, Pdgfra, Pdk4, Pet117, Pex11g, Pex16, Pkp4, Pla2g6,
Plekha8, Plin5, Pnpla8, Pnrc1, Pparg, Ppdpf, Ppp1r15b, Ppp1r3b, Prlr, Proc, Psen2, Psip1, Ptgr2, Ptp4a2, Ptpa, Pus10, Qsox1, Qtrt2, Rab30, Rab43, Rabggtb, Rad54b, Rarres2, Rasgrp2, Rbm47,
Rbpms, Rdh1, Rdh16, Rdh16f1, Rdh7, Rhobtb1, Rhoc, Rmnd5a, Rnf123, Rnf4, Rock2, Rps19, Rreb1, Rtf2, Rtn4rl1, Rtp3, Rusc2, S1pr5, Saa1, Sardh, Scap, Sdc4, Sdsl, Sec24a, Sec24c,
Selenop, Serpina11, Serpina1b, Serpina3m, Serpine1, Serpinf1, Sgk2, Sh3pxd2a, Sh3tc1, Siah2, Sigmar1, Skil, Slc22a7, Slc25a20, Slc25a22, Slc25a25, Slc25a34, Slc25a47, Slc26a1, Slc27a1, Slc27a2, Slc27a5, Slc29a1, Slc2a2, Slc2a5,
Slc2a9, Slc35a3, Slc38a7, Slc39a1, Slc43a2, Slc6a12, Smlr1, Socs2, Sorbs3, Sox6, Sp1, Spp2, St3gal5, St6gal1, Stat5a, Stau1, Stimate, Stk16, Stub1, Sult2a8, Sumo3, Susd1, Syngr4, Synj2, Synpo,
Sys1, Tat, Tbc1d13, Tbcel, Tedc2, Ten1, Tgfb1, Thoc6, Thrsp, Thumpd3, Tlcd2, Tm4sf4, Tmbim6, Tmcc1, Tmcc3, Tmem125, Tmem140, Tmem143, Tmem147, Tmt1b, Tnk2, Tor3a, Trf, Trmt13, Trp53i13,
Ttc39c, Ttn, Uba7, Ubc, Ubr5, Ucp3, Ugt3a1, Ugt3a2, Upp2, Uroc1, Ushbp1, Usp2, Usp3, Vwa8, Wnt5b, Xpo6, Zfhx2, Zfp326, Zfp36l2, Zfp395, Zfp655, Zfp672, Zfpm1, Zpr1
